SOX10 (SRY-box transcription factor 10)
Homo sapiens, ChEA3 tissue library, hematopoietic

Content: genes co-expressed with the factor in samples of this tissue

Co-expressed genes (300):
CYCSP23, C1GALT1P2, TMPOP2, DCSTAMP, FLVCR2, LYPLA2P1, KRT8P25, RP11-436P7.1, RP11-584P21.4, C1DP5, ALOX12P2, NUFIP1P1, ABHD4, PMPCAP1, RP11-77P16.1, XXCOS-LUCA11.5, CFAP100, CNOT7P1, OR4G4P, RP11-778D9.9, MTCO1P17, GNB3, SPRYD3, NSUN7, ACTG1P23,
AP000797.2, C1QTNF3, ELP3, RP11-153M7.1, MAP3K8, HMGN2P47, TCEAL7, HSD3B7, ARL13B, CTBP2P6, MTND1P15, RPS23P9, DPEP3, ZNF133, MTND1P29, ZNFX1, RP11-566K19.8, LZTFL1, PIP5K1B, ACTR8, FARS2, RP11-220I1.4, BEX5, FNBP1L, LYSET,
MTND1P8, CEP57L1P1, GIT2, RP11-494K3.2, SDHDP2, FBXO8, RP11-299L17.1, OSTCP1, UBE2V1P2, SCMH1, MTND1P36, TMEM42, PBX1, RP11-420J11.1, ZMYM5, PPIAL4D, ALG11, RP11-30K9.1, FAM110B, RPL21P112, DTD2, RP11-3K16.1, ARHGAP25, NMD3, AQP11,
RP11-451M19.2, RP11-220D10.1, RPS11P5, TPST1, PTDSS2, AC213203.1, RPL12P10, RPL12P2, JRK, ABCA11P, MRPS35, RP11-573M3.3, EEF1A1P36, ACTG1P15, TRIM69, RP13-88F20.1, RNF114, RPS24P13, PARP8, CRYZ, RPL21P13, KDSR, CHMP1B, AC008065.1, RPS20P35,
GTF2H4, ROS1, LRRC39, RP4-775C13.1, PHF20L1, RPL21P132, PWWP2B, RPL21P41, RPS12P2, ZBTB34, RP3-340H11.2, RPS4XP8, RPS3AP4, NCSTN, AC020983.5, NBR2, PER3, DHRS4, LTAP1, SDHD, TVP23B, LIAT1, CEP57L1, DHRS4L2, ERCC4,
CHCHD2P2, ITGA7, SCB-64M4.1, DYNC1I2P1, WDCP, CENPCP1, CLDN14, RPL7P13, ATG101, MYCT1, DTNBP1, MICU3, LCLAT1, SLC40A1, ETFA, RPS26P28, TAF7L, GOLGA7, HNRNPCP2, FTSJ1, RPS6, TTC3, CCNT1, SYT10, UBE2N,
AC107982.4, CRYM, SNURF, ANAPC15, SNX10, ZNF736, DEPDC5, FARSB, CAB39L, RP11-534L20.4, NACA2, MVK, NPM1P35, RP11-196I18.3, ANGPT1, CTB-1048E9.7, ZNF273, CACNA2D2, C1QTNF9, EIF3LP3, UTP20, POLHP1, PAEP, C18ORF21, GGPS1,
ARNT, ZNF37A, FLVCR1, AL078584.1, XPA, ZNF750, PCNX2, DYNC2LI1, BUB3, JRKL, TERB2, ABHD17B, TMEM35A, UFM1, RP6-159A1.2, RALBP1, RPL21P42, RP11-1166P10.6, RPL24P2, KCTD11, ST13P19, RNF223, ASB16, ABLIM1, CNOT7,
PPIAP11, DNTTIP1, RP11-598P20.5, TAMM41, NR1H3, RP11-33B1.1, CCT8, MRPL1, ZNF226, CXCR5, FOS, MRFAP1L1, LAMTOR3P2, ZNF512, NR2C2AP, FAM110C, ACTA1, ERICH3, SAMD13, KRTAP5-4, FAM133A, UBXN2B, RP11-193E15.4, TCF24, RP1-140J1.4,
HOXA7, OSGEPL1, AC079922.2, RPL21P120, FMO3, RPSAP3, SENP7, RPL12P17, DCUN1D4, RP1-292B18.1, HAPSTR1, ARFIP1, RIN2, EEF1A1P28, LINC02210, CRYZL1, XKR8, METTL2A, TMEM210, KRT18P41, DYDC2, DCTN1, HOPX, PYROXD2, RMND5A,
TMEM126B, SEC61A2, TRPM1, COPB2, SNX5, CFAP91, ZNF721, RRN3P1, RPL34P26, TRMT13, ZNF732, LAMB4, FTH1P8, RP11-408P14.1, TSPYL1, RO60, CCDC167, ZNF148, RP11-193H5.8, ELP5, RPL12P1, RP11-570G20.1, RPL13P2, HELB, MSRB3,
PGAM1P5, GHITM, MYH3, POFUT3, RNF2, SLC15A2, MCM3AP, PRRC2C, RPL15P2, MECP2, NPHS1, CHUK, RPL24P8, FFAR1, RPL21P7, TLK2P1, POC5, EREG, SYT16, ANKS6, PAPPA, KCNA1, RPF2, ADRM1, XRN2
